Organism: Homo sapiens
Source: miEAA, miRPathDB GO Biological process mature

microRNAs (12):
hsa-miR-1-3p, hsa-miR-133a-3p, hsa-miR-133b, hsa-miR-146a-5p, hsa-miR-155-5p, hsa-miR-29a-3p, hsa-miR-29b-3p, hsa-miR-30a-5p, hsa-miR-30c-5p, hsa-miR-324-3p, hsa-miR-378a-3p, hsa-miR-451a

microRNA set: regulated exocytosis
